Organism: Mus musculus
Source: PathWhiz, Enrichment Map gene sets
Note: members projected from human orthologs

Genes (47):
Abcc4, Abcc5, Ada, Adcy2, Adk, Adsl, Adss2, Ak1, Ampd1, Aox1, Aprt, Atad1, Atic, Dguok, Entpd5, Entpd8, Gart, Gda, Gmpr, Gmps, Gucy1a2, Gucy1b1, Guk1, Hprt1, Impdh1,
Itpa, Nme6, Nt5c2, Nudt2, Nudt5, Paics, Pde10a, Pde4d, Pfas, Pnp, Ppat, Prps1l1, Rac1, Rrm1, Rrm2, Slc28a2, Slc28a3, Slc29a1, Slc29a2, Tpmt, Txn1, Xdh

Pathway: Thioguanine Action Pathway
Identifier: PW000429
